Organism: Xenopus laevis
Source: Alliance of Genome Resources disease annotations
Evidence codes: IEA electronic annotation

Associated genes (2):
- mccc2.S (methylcrotonyl-CoA carboxylase subunit 2 S homeolog): implicated via orthology, IEA based on MCCC2 (Hsa)
- mccc2.L (methylcrotonyl-CoA carboxylase subunit 2 L homeolog): implicated via orthology, IEA based on MCCC2 (Hsa)

Disease: 3-methylcrotonyl-CoA carboxylase 2 deficiency
A 3-Methylcrotonyl-CoA carboxylase deficiency that has material basis in homozygous or compound heterozygous mutation in the gene encoding the beta subunit of 3-methylcrotonyl-CoA carboxylase on chromosome 5q13.
Identifier: DOID:0080580
Synonyms: 3 alpha methylcrotonyl-coa carboxylase 2 deficiency; 3 alpha methylcrotonylglycinuria 2; 3-methylcrotonylglycinuria II; MCC2D; MCC2 deficiency; MCCC2-RELATED DISORDER
Parent terms: is a 3-methylcrotonyl-CoA carboxylase deficiency
